GO term: histone H3K18 deacetylase activity, NAD-dependent
Species: Xenopus laevis
Database: Gene Ontology annotations
Description: Catalysis of the reaction: histone H3 N6-acetyl-L-lysine (position 18) + NAD+ + H2O = histone H3 L-lysine (position 18) + 2''-O-acetyl-ADP-D-ribose + nicotinamide. This reaction transfers an acetyl group attached to a lysine residue in H3K18 to NAD, producing nicotinamide.
Identifier: GO:0097372
Synonyms: NAD-dependent histone deacetylase activity (H3-K18 specific); NAD-dependent histone H3-K18 deacetylase activity; NAD-dependent histone H3K18 deacetylase activity
Parent terms: is a histone deacetylase activity, NAD-dependent; is a histone H3K deacetylase activity
Aspect: molecular function
Evidence codes: IEA electronic annotation

Genes annotated directly (1):
- sirt7.L (sirtuin 7 L homeolog): enables, IEA
